# regulatory ncRNA-mediated post-transcriptional gene silencing

Organism: Gallus gallus
Source: Gene Ontology annotations
Aspect: biological process
Evidence codes: IBA biological aspect of ancestor

A posttranscriptional gene silencing pathway in which regulatory RNAs elicit silencing of specific target genes, either by mRNA destabilization or inhibition of translation.

Genes annotated directly: involved in, IBA (6):
- AGO4 (argonaute 4, RISC catalytic component)
- AGO1 (argonaute 1, RISC catalytic component)
- AGO2 (argonaute 2, RISC catalytic component)
- HELZ (helicase with zinc finger)
- MOV10 (Mov10 RISC complex RNA helicase)
- AGO3 (argonaute 3, RISC catalytic component)

Further genes annotated to more specific terms (187):
A0A8V0YHR3, CNOT1, CNOT7, CNOT8, DDX6, EIF4G1, EIF6, LIMD1, LOC100859691, LOC107052837, LOC107053412, LOC121106732, LOC121107625, LOC121113423, MIR1-1, MIR1-2, MIR100, MIR101-1, MIR101-2, MIR103A1, MIR103A2, MIR106A, MIR107, MIR10A, MIR10B,
MIR10C, MIR122-1, MIR122-2, MIR124-2, MIR124-3, MIR124A, MIR125B-1, MIR125B2, MIR129-1, MIR129-2, MIR1306, MIR130A, MIR132A, MIR133A1, MIR133A2, MIR133B, MIR133C, MIR135A-3, MIR135A1, MIR135A2, MIR137, MIR138-1, MIR138-2, MIR1388A, MIR140,
MIR141, MIR142, MIR143, MIR144, MIR145, MIR146A, MIR146B, MIR146C-1, MIR147-1, MIR148A, MIR155, MIR155HG, MIR15A, MIR15B, MIR15C, MIR16-1, MIR16-2, MIR1662, MIR16C, MIR17, MIR1803, MIR181A1, MIR181A2, MIR182, MIR183,
MIR184, MIR187, MIR18A, MIR18B, MIR190A, MIR190B, MIR193A, MIR193B, MIR194-1, MIR196A1, MIR196A2, MIR196B, MIR199A2, MIR199B1, MIR19A, MIR19B-2, MIR19B1, MIR1B, MIR200B, MIR203A, MIR203B, MIR205, MIR205B, MIR206, MIR20A,
MIR20B, MIR210A, MIR212, MIR214, MIR215, MIR216A, MIR216B, MIR216C, MIR217, MIR218-1, MIR218-2, MIR219, MIR219A1, MIR23B, MIR24-2, MIR26A-2, MIR26A1, MIR29A, MIR29B1, MIR29B2, MIR29C, MIR302A, MIR302B, MIR302C, MIR302D,
MIR30A, MIR30B, MIR30C1, MIR30C2, MIR30D, MIR30E, MIR31, MIR32, MIR33-2, MIR338, MIR33A, MIR34A, MIR34B, MIR363, MIR367, MIR375, MIR383, MIR425, MIR449A, MIR449B, MIR449D, MIR451B, MIR454, MIR455, MIR456,
MIR458, MIR458B, MIR460A, MIR460B, MIR489, MIR490, MIR499A, MIR551B, MIR7-1, MIR7-2, MIR7-3, MIR7B, MIR9-1, MIR9-2, MIR9-3, MIR9-4, MIR92-2, MIR92A1, MIR96, MIR99A, MIRLET7A1, MIRLET7A2, MIRLET7A3, MIRLET7B, MIRLET7C,
MIRLET7D, MIRLET7E, MIRLET7F1, MIRLET7F2, MIRLET7G, MIRLET7I, PIWIL1, TNRC6A, TNRC6C, TRIM71, WTIP, XPO5

Identifier: GO:0035194
Synonyms: ncRNA-mediated post-transcriptional gene silencing; posttranscriptional gene silencing by RNA; RNA-dependent post-transcriptional gene silencing; RNA-mediated post-transcriptional gene silencing; RNA-mediated posttranscriptional gene silencing
Parent terms: is a post-transcriptional gene silencing; is a regulatory ncRNA-mediated gene silencing
Child terms with annotated genes: miRNA-mediated post-transcriptional gene silencing (191); siRNA-mediated post-transcriptional gene silencing (1); piRNA-mediated gene silencing by mRNA destabilization (2)
